GO term: regulation of natural killer cell cytokine production
Species: Sus scrofa
Database: Gene Ontology annotations
Description: Any process that modulates the frequency, rate, or extent of natural killer cell cytokine production.
Identifier: GO:0002727
Synonyms: regulation of NK cell cytokine production
Parent terms: is a regulation of natural killer cell mediated immunity; is a regulation of cytokine production involved in immune response
Regulates: regulates natural killer cell cytokine production
Child terms with annotated genes: positive regulation of natural killer cell cytokine production (2)
Aspect: biological process
Evidence codes: IEA electronic annotation

Genes annotated directly (1):
- CALHM6 (calcium homeostasis modulator family member 6): involved in, IEA

Further genes annotated to more specific terms (2):
CD226, CLNK
